# PMC4496176-oncotarget-06-8687-s003.xls-prostate Down-Regulated-04962 Vasopressin-regulated Water Reabsorption 23

Organism: Homo sapiens
Source: Enrichr library Rummagene signatures
Set type: gene sets mined from supplementary tables of open-access papers
Resource: https://rummagene.com/

Labelled down (13):
IL6 ARNT ETV4 WT1 EGR3 PAX5 HOXA4 FOXO1 STAT5B FOXI1 SOX5 STAT6 TLX2

Study: PMC4496176
